Organism: Homo sapiens
Source: Harmonizome dataset CCLE Cell Line Gene Expression Profiles
Set type: cell line
Association: gene-cell line associations by differential expression of gene across cell lines
Measurement: gene expression by microarray

High expression (204):
KCNJ15, OTUB2, PDCL2, CNBD1, LOC100652911, FAM227B, RIMS1, IGF2BP3, CCDC198, RBM48, ANKIB1, NHS, PEX1, PON2, EFHB, UGT1A8, TINAG, ARL4D, PIH1D1, SLC22A3, APCS, GAGE1, USP26, PSMC3IP, CKLF,
LOC442028, PHLDB1, DALRD3, VCAN, SULT1C4, AATF, SSX1, G6PC3, PAFAH1B3, PCDH10, GATAD1, FPR2, FRMD4A, KRIT1, LOC440028, RUVBL2, PRDM8, RIBC1, LINC00317, SULT1C2, ARL16, FOXS1, CHST9, SUMF2, MYH16,
GRB14, BICC1, SPEF1, MRPL10, NT5C, CFAP69, SSX3, VCAM1, GRB10, OFCC1, FGF5, SLN, LRRC46, CIC, ADAP2, PAX6, SSX5, KRT10, MRPL45, NKAIN4, AHR, TAOK1, ERF, KRT222, PIH1D2,
LOC339975, NAP1L1, UGT2A3, LOC100507487, EDNRA, KRT20, CDK6, SLC38A4, JCAD, PPP4R3C, CDK14, TMEM196, SPHKAP, IGFBP1, OR51B4, CLDN12, AMT, HSPBP1, PALMD, FAM222B, PDK2, MCTP1, CCT6A, PXDNL, KRTAP1-1,
DIXDC1, LOC100505592, VAV3, PF4V1, ABCB9, EIF3M, CEP126, HMGA2, GRIK1, OR51B5, MMP7, SLCO4C1, CPA1, AKAP9, HAVCR2, SERTAD4-AS1, EIF6, LOC643085, LVRN, TAF1L, LMCD1, CYP3A5, METTL23, MACROD2, RBPMS,
LINC00312, DPY19L1P1, ZBED6, EPHB2, BMP5, FSTL5, SUFU, UBASH3B, ARL4C, DDX6, NAT9, TAF15, CACNA2D3, LRRC75B, HSPA12A, FZD2, MRPL43, CCDC152, RMND1, RPL10L, ABRAXAS1, STXBP4, HBE1, KCTD4, BHLHE41,
CSMD3, MYRIP, RPL13P5, LOC100506922, TLE1, CLEC2L, NAT16, ARHGEF28, DNAJB13, BMF, BAAT, AHNAK2, ITIH2, SPEG, TRHDE, EHBP1, CDK7, CHMP2A, LINC00470, MYLK2, DMAC2, VMP1, VAPA, SALL1, KIN,
SLITRK1, LOC285423, CDH18, TRDN, UCN2, SPATA42, RIN1, HAS1, CELA3B, ZNF713, RSPH4A, TEKT2, SNRPD2, RASSF9, LRIG3, ZNF846, PRODH2, TIGD4, CFAP36, DDX52, YIF1B, DDX56, DCAF4L2, LDB1, ADORA1,
CENPK, KRT12, HNF1B, GPR161

Low expression (255):
INTS10, LOC284023, IL18R1, CCNA1, NLRC3, IMPDH1, ZNF354A, ATG4A, ISLR, KLF13, SULF1, MINAR1, TAAR9, GNPDA2, SPRY3, PRELID3A, RP2, FAR1, KRT6C, OPALIN, ZNF471, ATXN3L, SRPRB, MIER2, NPHP4,
LOC285627, LRFN4, SCRN1, GALNT17, RPN1, RTL6, ZFPM1, COG6, FOXC1, CDCA7, MTHFD2, LOC100505782, MCPH1, ARHGEF7, TMED3, NR4A3, REEP4, COL2A1, EGR4, NETO2, LOC100287015, TUBA1A, OTUD1, SLC39A4, NQO1,
NKX2-3, MBOAT2, ECEL1, DTHD1, FDFT1, FMO9P, GPR84, QSOX1, KNDC1, IL17B, CNOT7, VPS37A, ZNF275, NKX2-2, RGS10, CCAR2, ELF4, BRINP3, MYOM1, SMARCA2, SOX18, TDH, ICMT-DT, KCNN1, IL23R,
PJA1, LOC100289092, MYH4, CFAP52, LOC100506016, ARL15, SRSF5, HERC3, ATP9B, ENDOU, IGF1R, NXT2, TAS2R39, LOC100506571, FOXN3, SLC45A4, RBMXL2, SHE, SNHG15, NAT8, STARD5, ZNF251, GABPB1, USP7, CHFR,
SIX3, P2RX3, ZNF594, UBL3, DHRSX, DPPA5, CD99, IZUMO1, H1-6, RORB, TBC1D22B, NKX3-2, XPO7, ZFP2, PSMD10, SLC7A5, PHF21B, INTS6L, CORO2B, AHI1-DT, GAPVD1, FAM151A, EIF2AK3, FAM219A, LYPD4,
NUDT18, LYSMD4, FEM1A, ZPBP2, SULT2A1, CELF4, CRYBB1, SLC35F2, NICOL1, SLC24A3, SOX30, RLIM, BIN3, F12, SLC25A31, BMP8B, IDO1, FXYD4, PHF20L1, PP2D1, TNFRSF17, PRB1, ST8SIA2, SCGB1D2, FAM181B,
ACSL1, PCDHGB6, ACYP2, SLC12A7, RNF150, HK1, PFKP, SLC25A36, IFNA5, FERD3L, DACH2, ZDHHC20, LOC100505784, CD93, LONRF1, MTMR9, ARHGEF19, POPDC2, SYP, GSTP1, ARHGEF9, LIG4, CPEB3, PAQR8, GSE1,
TMEM70, SCML2, PI4KB, ZFYVE27, ITPKB, GPSM1, HYOU1, MPC1, CLN8, VARS2, COPG1, ETFBKMT, RAB33A, SPEM2, ARRDC4, AEN, ERI1, SESN1, OLR1, NACAD, PTH2R, SLC7A14, LINC00528, STEAP4, DNMT3L,
OR2L13, EBF3, CCND2, SCGB2A2, PPIE, SENP5, LY6E, CATSPERG, FABP3, APOC3, LILRA1, COQ7, PRSS55, TFDP1, IGSF22, SNX4, ERP44, MSRA, KRABD5, TRAPPC9, UTP14C, SLC4A8, SNAP91, RNF10, MKRN1,
DPEP2, CEACAM7, CDX4, TAS2R9, ZNF746, ADGRG2, LIPF, C8orf33, PPP3R1, LINC03122, FDX1, UPP2, FCHSD1, XPO4, RNF6, TAGAP, CCDC177, RNF217-AS1, PDXDC1, TANC2, ZNF678, ARHGEF10, CLCN5, HYLS1, CHRND,
PTPN18, PLS3, GALNS, C8orf58, GRIN2D

Set: JHH4
cell line derived from liver (Cancer Cell Line Encyclopedia)
